Set: Ichthyosis vulgaris
Species: Homo sapiens
Database: Enrichr library Jensen DISEASES
Set type: genes associated with a disease
Resource: http://diseases.jensenlab.org/

Genes (14):
ABCA12 ALOXE3 DSC1 FLG FLG2 GPR31 IVL KRT10 LIPH LORICRIN NIPAL4 SPRR2A STS TGM1
